ASH1L (ASH1 like histone lysine methyltransferase)
Homo sapiens, TransmiR v3, literature

Activated microRNAs (1):
- hsa-mir-375: PMID 21856745
